Relations of Homo sapiens RUFY4 in curated interaction databases, through Pathway Commons

RUFY4 interacts with CDKN2D (IntAct/BioGRID) [PMID 32296183]; DMWD (IntAct) [PMID 32814053]; EPS15 (BioGRID) [PMID 33961781]; GFAP (IntAct) [PMID 32814053]; HTT (IntAct) [PMID 32814053]; LMNA (IntAct) [PMID 32814053]; LNX1 (IntAct/BioGRID) [PMID 25416956, 32296183]; MAP1LC3C (IntAct/BioGRID) [PMID 32296183]; NDC80 (IntAct/BioGRID) [PMID 25416956, 29892012, 32296183, 33961781]; NF2 (IntAct) [PMID 32814053]; SPRED1 (IntAct) [PMID 32814053]; TRAPPC1 (BioGRID) [PMID 33961781]; TRAPPC10 (BioGRID) [PMID 33961781]; TRAPPC14 (BioGRID) [PMID 33961781]; TRAPPC2 (BioGRID) [PMID 33961781]; TRAPPC2B (BioGRID) [PMID 33961781]; TRAPPC2L (BioGRID) [PMID 33961781]; TRAPPC3 (BioGRID) [PMID 33961781]; TRAPPC4 (BioGRID) [PMID 33961781]; TRAPPC5 (BioGRID) [PMID 33961781]; TRAPPC6B (BioGRID) [PMID 33961781]; TRAPPC9 (IntAct/BioGRID) [PMID 26186194, 28514442, 33961781]; TSC1 (IntAct) [PMID 32814053].